# Dendritic Cell, Undefined

Organism: Mus musculus
Source: CellMarker 2.0
Tissue: Undefined
Condition: normal

Marker genes (2):
- Cd209a (CD209a antigen): experiment (PMID 32561560)
- Napsa (napsin A aspartic peptidase): experiment (PMID 32561560)

Papers: Rate of replenishment and microenvironment contribute to the sexually dimorphic phenotype and function of peritoneal macrophages. Science immunology 2020 (PMID 32561560)
